Downregulation of ERBB4 signaling
Homo sapiens, Harmonizome dataset Reactome Pathways 2024

Link: https://reactome.org/PathwayBrowser/#/R-HSA-1253288
Set type: pathway
Association: protein-pathway associations from curated pathways
Measurement: association by literature curation

Genes (9):
UBA52, NEDD4, UBC, RPS27A, SRC, WWP1, ERBB4, UBB, ITCH
